# protein n-linked glycosylation via asparagine

Organism: Homo sapiens
Source: Harmonizome dataset GO Biological Process Annotations 2015
Set type: biological process

The glycosylation of protein via the N4 atom of peptidyl-asparagine forming N4-glycosyl-L-asparagine; the most common form is N-acetylglucosaminyl asparagine; N-acetylgalactosaminyl asparagine and N4 glucosyl asparagine also occur. This modification typically occurs in extracellular peptides with an N-X-(ST) motif. Partial modification has been observed to occur with cysteine, rather than serine or threonine, in the third position; secondary structure features are important, and proline in the second or fourth positions inhibits modification. (Gene Ontology, GO_0018279)

Genes (124):
- ALG1 (ALG1 chitobiosyldiphosphodolichol beta-mannosyltransferase)
- ALG10 (ALG10 alpha-1,2-glucosyltransferase)
- ALG10B (ALG10 alpha-1,2-glucosyltransferase B)
- ALG11 (ALG11 alpha-1,2-mannosyltransferase)
- ALG12 (ALG12 alpha-1,6-mannosyltransferase)
- ALG13 (ALG13 UDP-N-acetylglucosaminyltransferase subunit)
- ALG14 (ALG14 UDP-N-acetylglucosaminyltransferase subunit)
- ALG2 (ALG2 alpha-1,3/1,6-mannosyltransferase)
- ALG3 (ALG3 alpha-1,3- mannosyltransferase)
- ALG5 (ALG5 dolichyl-phosphate beta-glucosyltransferase)
- ALG6 (ALG6 alpha-1,3-glucosyltransferase)
- ALG8 (ALG8 alpha-1,3-glucosyltransferase)
- ALG9 (ALG9 alpha-1,2-mannosyltransferase)
- B4GALT1 (beta-1,4-galactosyltransferase 1)
- B4GALT2 (beta-1,4-galactosyltransferase 2)
- B4GALT3 (beta-1,4-galactosyltransferase 3)
- B4GALT4 (beta-1,4-galactosyltransferase 4)
- B4GALT5 (beta-1,4-galactosyltransferase 5)
- B4GALT6 (beta-1,4-galactosyltransferase 6)
- CALR (calreticulin)
- CANX (calnexin)
- CMAS (cytidine monophosphate N-acetylneuraminic acid synthetase)
- CTSA (cathepsin A)
- DAD1 (defender against cell death 1)
- DDOST (dolichyl-diphosphooligosaccharide--protein glycosyltransferase non-catalytic subunit)
- DERL3 (derlin 3)
- DHDDS (dehydrodolichyl diphosphate synthase subunit)
- DOLK (dolichol kinase)
- DOLPP1 (dolichyldiphosphatase 1)
- DPAGT1 (dolichyl-phosphate N-acetylglucosaminephosphotransferase 1)
- DPM1 (dolichyl-phosphate mannosyltransferase subunit 1, catalytic)
- DPM2 (dolichyl-phosphate mannosyltransferase subunit 2, regulatory)
- DPM3 (dolichyl-phosphate mannosyltransferase subunit 3, regulatory)
- EDEM1 (ER degradation enhancing alpha-mannosidase like protein 1)
- EDEM2 (ER degradation enhancing alpha-mannosidase like protein 2)
- EDEM3 (ER degradation enhancing alpha-mannosidase like protein 3)
- FUT8 (fucosyltransferase 8)
- GANAB (glucosidase II alpha subunit)
- GFPT1 (glutamine--fructose-6-phosphate transaminase 1)
- GFPT2 (glutamine--fructose-6-phosphate transaminase 2)
- GLB1 (galactosidase beta 1)
- GMPPA (GDP-mannose pyrophosphorylase A)
- GMPPB (GDP-mannose pyrophosphorylase B)
- GNE (glucosamine (UDP-N-acetyl)-2-epimerase/N-acetylmannosamine kinase)
- GNPNAT1 (glucosamine-phosphate N-acetyltransferase 1)
- LMAN1 (lectin, mannose binding 1)
- MAGT1 (magnesium transporter 1)
- MAN1A1 (mannosidase alpha class 1A member 1)
- MAN1A2 (mannosidase alpha class 1A member 2)
- MAN1B1 (mannosidase alpha class 1B member 1)
- MAN1C1 (mannosidase alpha class 1C member 1)
- MAN2A1 (mannosidase alpha class 2A member 1)
- MAN2A2 (mannosidase alpha class 2A member 2)
- MANEA (mannosidase endo-alpha)
- MCFD2 (multiple coagulation factor deficiency 2, ER cargo receptor complex subunit)
- MGAT1 (alpha-1,3-mannosyl-glycoprotein 2-beta-N-acetylglucosaminyltransferase)
- MGAT2 (alpha-1,6-mannosyl-glycoprotein 2-beta-N-acetylglucosaminyltransferase)
- MGAT3 (beta-1,4-mannosyl-glycoprotein 4-beta-N-acetylglucosaminyltransferase)
- MGAT4A (alpha-1,3-mannosyl-glycoprotein 4-beta-N-acetylglucosaminyltransferase A)
- MGAT4B (alpha-1,3-mannosyl-glycoprotein 4-beta-N-acetylglucosaminyltransferase B)
- MGAT4C (MGAT4 family member C)
- MGAT5 (alpha-1,6-mannosylglycoprotein 6-beta-N-acetylglucosaminyltransferase)
- MLEC (malectin)
- MOGS (mannosyl-oligosaccharide glucosidase)
- MPI (mannose phosphate isomerase)
- MVD (mevalonate diphosphate decarboxylase)
- NANP (N-acetylneuraminic acid phosphatase)
- NANS (N-acetylneuraminate synthase)
- NEU1 (neuraminidase 1)
- NEU2 (neuraminidase 2)
- NEU3 (neuraminidase 3)
- NEU4 (neuraminidase 4)
- NPL (N-acetylneuraminate pyruvate lyase)
- OSTC (oligosaccharyltransferase complex non-catalytic subunit)
- PDIA3 (protein disulfide isomerase family A member 3)
- PGM3 (phosphoglucomutase 3)
- PMM1 (phosphomannomutase 1)
- PMM2 (phosphomannomutase 2)
- PREB (prolactin regulatory element binding)
- PRKCSH (PRKCSH beta subunit of glucosidase II)
- RFT1 (RFT1 glycolipid translocator homolog)
- RPN1 (ribophorin I)
- RPN2 (ribophorin II)
- SAR1B (secretion associated Ras related GTPase 1B)
- SEC13 (SEC13 homolog, nuclear pore and COPII component)
- SEC23A (SEC23 homolog A, COPII component)
- SEC24A (SEC24 homolog A, COPII component)
- SEC24B (SEC24 homolog B, COPII component)
- SEC24C (SEC24 homolog C, COPII component)
- SEC24D (SEC24 homolog D, COPII component)
- SEC31A (SEC31 homolog A, COPII component)
- SLC17A5 (solute carrier family 17 member 5)
- SLC35A1 (solute carrier family 35 member A1)
- SRD5A3 (steroid 5 alpha-reductase 3)
- ST3GAL1 (ST3 beta-galactoside alpha-2,3-sialyltransferase 1)
- ST3GAL2 (ST3 beta-galactoside alpha-2,3-sialyltransferase 2)
- ST3GAL3 (ST3 beta-galactoside alpha-2,3-sialyltransferase 3)
- ST3GAL4 (ST3 beta-galactoside alpha-2,3-sialyltransferase 4)
- ST3GAL5 (ST3 beta-galactoside alpha-2,3-sialyltransferase 5)
- ST3GAL6 (ST3 beta-galactoside alpha-2,3-sialyltransferase 6)
- ST6GAL1 (ST6 beta-galactoside alpha-2,6-sialyltransferase 1)
- ST6GAL2 (ST6 beta-galactoside alpha-2,6-sialyltransferase 2)
- ST6GALNAC1 (ST6 N-acetylgalactosaminide alpha-2,6-sialyltransferase 1)
- ST6GALNAC2 (ST6 N-acetylgalactosaminide alpha-2,6-sialyltransferase 2)
- ST6GALNAC3 (ST6 N-acetylgalactosaminide alpha-2,6-sialyltransferase 3)
- ST6GALNAC4 (ST6 N-acetylgalactosaminide alpha-2,6-sialyltransferase 4)
- ST6GALNAC5 (ST6 N-acetylgalactosaminide alpha-2,6-sialyltransferase 5)
- ST6GALNAC6 (ST6 N-acetylgalactosaminide alpha-2,6-sialyltransferase 6)
- ST8SIA1 (ST8 alpha-N-acetyl-neuraminide alpha-2,8-sialyltransferase 1)
- ST8SIA2 (ST8 alpha-N-acetyl-neuraminide alpha-2,8-sialyltransferase 2)
- ST8SIA3 (ST8 alpha-N-acetyl-neuraminide alpha-2,8-sialyltransferase 3)
- ST8SIA4 (ST8 alpha-N-acetyl-neuraminide alpha-2,8-sialyltransferase 4)
- ST8SIA5 (ST8 alpha-N-acetyl-neuraminide alpha-2,8-sialyltransferase 5)
- ST8SIA6 (ST8 alpha-N-acetyl-neuraminide alpha-2,8-sialyltransferase 6)
- STT3A (STT3 oligosaccharyltransferase complex catalytic subunit A)
- STT3B (STT3 oligosaccharyltransferase complex catalytic subunit B)
- SYVN1 (synoviolin 1)
- TUSC3 (tumor suppressor candidate 3)
- UAP1 (UDP-N-acetylglucosamine pyrophosphorylase 1)
- UBE2G2 (ubiquitin conjugating enzyme E2 G2)
- UBE2J1 (ubiquitin conjugating enzyme E2 J1)
- UGGT1 (UDP-glucose glycoprotein glucosyltransferase 1)
- UGGT2 (UDP-glucose glycoprotein glucosyltransferase 2)
- VCP (valosin containing protein)

Link: http://amigo.geneontology.org/amigo/term/GO:0018279
